Disease: Adenosquamous carcinoma
Species: Homo sapiens
Database: DisGeNET, all sources
UMLS: C0206623
Class: Neoplastic Process

Score 0.1 to 0.3 (1):
EGFR

Score below 0.1, mostly text-mined (100):
TP53, TP63, CD274, MAML2, ERBB2, KRAS, ALK, IL9, RPSA, MAPK1, PSMD7, PTEN, RPE65, UVRAG, ARHGEF2, RABEPK, LANCL1, EBNA1BP2, CKAP4, CRTC1, ARMH1, H3P28, FGFR1, PIK3CA, ROS1,
SCN1A, NKX2-1, PAX8, ARID1A, NACC1, AR, BRCA1, CALR, CAV1, CD80, CDH1, CDKN2A, CDX1, CDX2, CTNNB1, CUX1, NQO1, DSP, ERBB3, ESR1, FLT1, HCLS1, HES1, IL2RB, IL10,
CD82, KDR, KIT, KRT5, KRT7, KRT18, KRT19, MET, MMP7, MST1, MUC6, ROR2, NR4A2, PDGFRA, PGK1, PIP, PTMA, PTMAP4, PTMS, SATB1, SMARCA2, SOX2, SOX10, SRC, STK11,
TCF3, TGFBR2, TNFRSF1B, TYMS, VIM, WNT5A, XRCC1, SCLC1, IFITM1, LMO4, KHSRP, SART3, CLEC10A, PSIP1, RASSF1, MGLL, SIGLEC7, EML4, NLK, FBLIM1, GOPC, ZNF582, NUTM1, MIR205, H3P10
